# hsa-miR-135b-3p

Organism: Homo sapiens
Source: DIANA-TarBase v9

Targets supported by HITS-CLIP (665):
ACIN1 ACTG1 ACTN2 ACTN4 ACTR1B ADAR ADCY9 ADCYAP1R1 ADGRL1 ADGRL3 ADNP2 ADRA2A AFDN AGAP1 AGAP3 AGO4 AGPAT4 AHCYL2 AIF1L AJAP1 ALS2 ANGEL2 ANK1 ANK2 ANKIB1
ANKRD11 ANKRD28 ANP32E APMAP ARAP1 ARHGAP21 ARHGAP32 ARHGAP35 ARHGEF10L ARHGEF12 ARID3B ARL16 ASPNAT ATG14 ATL1 ATMIN ATP1A2 ATP5MF-PTCD1 ATRN B3GALT1 BACH2 BAG1 BAZ1B BAZ2B BCL11B
BEND3 BEX3 BHLHE22 BIRC6 BMPR2 BOC BRD1 BRD10 BRINP2 BSN BZW2 C18orf32 C3orf70 C9orf72 CAB39L CABLES2 CABP7 CACNB4 CAMKV CAMSAP1 CASP2 CCDC25 CCND2 CCT7 CDC37L1
CDC42 CDH11 CDK12 CDK19 CDK5RAP2 CELSR3 CERK CGN CHD3 CHD7 CHD9 CHL1 CHN1 CHST10 CLASP1 CLOCK CLPTM1 CLSTN2 CLVS2 CNNM2 CNOT7 CNR1 CNTN4 COL12A1 COPA
COPS2 CORO2B COX10 CPEB2 CPNE8 CPSF6 CPSF7 CREB1 CREBBP CRTC1 CRYM CTNND1 CYB5R3 CYFIP1 DAAM1 DAAM2 DACH1 DAG1 DCAF13 DCAF5 DCC DCHS1 DCLK1 DCLK2 DDI2
DDX5 DDX50 DDX6 DEK DERPC DGCR8 DHTKD1 DHX57 DISP1 DISP2 DIXDC1 DLGAP1 DLX5 DNAJC18 DNER DNMT3A DOCK4 DOCK7 DOCK9 DOK5 DOP1A DPF3 DPYSL2 DTX4 DUSP7
DVL3 DYNC1H1 DYRK1A E2F4 E2F5 EDF1 EFR3B EIF2AK3 EIF3L EIF4ENIF1 ELOVL6 EMC8 ENSG00000198211 ENSG00000256206 ENSG00000256500 ENSG00000258790 ENSG00000264058 ENSG00000269179 ENSG00000272410 ENSG00000282034 ENSG00000284952 ENSG00000289694 EPAS1 EPHA4 EPN2
ERBIN ESR2 ESRRA EVI5L EYA3 FADS2 FAM120B FAM131A FAM135A FAM171A1 FAM171B FAM199X FAM219A FAM53B FANCF FAR1 FAT3 FBXL20 FCHSD2 FGFR2 FHL1 FLRT2 FMN2 FMNL3 FOXO3
FZD8 G3BP1 GABARAPL1 GAPVD1 GAREM2 GLCCI1 GLOD4 GNAS GNB4 GOLGA2 GPKOW GPR137C GRAMD1A GRIA1 GRID2 GRIK3 GRIN2B GRM5 GSK3B GTF2B GTF2I GTF2IRD1 GUCY1A2 H4C11 H4C12
H4C4 HADHA HBA1 HDAC4 HEG1 HELLS HERC1 HGH1 HIC2 HIVEP3 HK1 HMGCS1 HNRNPA2B1 HNRNPUL2 HP1BP3 HSPA4 HUWE1 ICE2 IGSF3 INO80D INSM1 INSYN1 INTS4 IPO9 IRF2BP1
ITGB8 ITSN1 IVNS1ABP JMJD6 KAT6B KATNAL1 KBTBD2 KBTBD8 KCNK10 KCNQ2 KCTD1 KCTD12 KDM4B KDM5A KDM6B KHDC4 KHNYN KIAA0319 KIAA1549L KIDINS220 KIF1B KIF21B KIF3C KLHL22 KMT2A
KMT5B KRR1 LAMC3 LEMD3 LGMN LLGL1 LMAN2L LMO7 LOC122539214 LPCAT1 LPP LRRC4 LRRC4B LRRTM2 LYRM1 MACF1 MAN2A2 MAP2 MAP2K6 MAP6 MAPK1 MAPK8 MAPKAPK2 MAPKAPK3 MAPRE3
MARCHF1 MAST3 MATCAP1 MATR3 MCRS1 MDC1 MED10 MEF2C MEF2D MEIS3 MEX3A MGRN1 MLXIP MMP16 MN1 MPHOSPH8 MPP3 MRPL44 MRPS10 MSL2 MSRA MT-CO3 MTCH1 MTCL2 MTSS1
MYO10 MYO5A NAA15 NAA50 NADSYN1 NAP1L2 NAPEPLD NAV1 NBEA NBEAL1 NBPF1 NBPF12 NBR1 NCAN NCBP3 NCDN NCOA1 NCOA3 NCOA6 NCS1 NDRG4 NELL2 NEO1 NEURL1B NEURL4
NFAT5 NFIA NFIX NHP2 NISCH NLGN1 NLGN2 NME5 NNAT NR2F1 NR4A3 NRCAM NRXN1 NSD3 NSG1 NSUN2 NUDT3 NUP107 NUP62 NUTF2 NYAP2 OGA OGT OSBPL10 OSBPL3
OSBPL6 OSBPL8 PAFAH1B1 PAIP1 PAK4 PAN3 PARP2 PCDHB14 PCDHB16 PCGF2 PCLO PCM1 PDCD6IP PDE10A PDE12 PDE4DIP PDXK PDZD2 PEBP1 PFN1 PGAP4 PGM2 PHACTR1 PHAF1 PHLDB1
PHLPP2 PHYKPL PIAS4 PIK3CA PIK3R3 PIK3R4 PKD1 PKP4 PLCE1 PLEC PLEKHA3 PLPPR4 PLXNA2 PLXNA4 PLXNB1 PNRC2 POLR2B POLR3C PPIL4 PPM1E PPM1F PRDM8 PRDX1 PRKACA PRKAR2B
PRKCA PRR36 PRRC2A PSD2 PSMA1 PSMA6 PSMD1 PTN PTPN4 PTPRD PTPRR PTPRZ1 PUM1 PUM3 RAB11FIP4 RAB5B RAI14 RALGPS1 RASAL2 RBAK RBM14-RBM4 RBM24 RBM5 RC3H1 RCBTB1
RCBTB2 RERE REV1 REV3L RFX3 RGL1 RGS17 RNF146 RNF152 RNF2 RNF44 ROCK2 RPAP2 RPL37A RPN2 RPP25L RPS10-NUDT3 RPS2 RRAGA RRP8 RTF1 RTL6 RUNDC3B RUNX1T1 RYBP
SALL1 SALL3 SAP18 SARS1 SCAI SDCBP SELENON SEMA6A SEMA7A SERINC2 SERINC5 SESTD1 SETBP1 SETDB1 SEZ6 SEZ6L SGPP1 SGTA SH3GLB1 SHOC2 SLC17A7 SLC25A46 SLC33A1 SLC35A4 SLC35F1
SLC40A1 SLC4A8 SLF2 SLIT1 SLMAP SLX4 SMAD2 SMARCA2 SMARCE1 SMC2 SMG7 SMIM48 SMPD4 SNRPN SNX25 SNX27 SNX5 SNX7 SOBP SOCS7 SORBS1 SORBS2 SOX11 SOX9 SPCS3
SPRY4 SPRYD3 SPTAN1 SPTBN2 SRCAP SRPK1 SRSF9 SSX2IP ST18 ST3GAL1 ST6GAL2 STK40 STMN2 STXBP5 SULF2 SUSD1 SUSD6 SUZ12 SYBU SYNE2 SYT1 SYT11 TAF4 TAF5 TANC2
TASOR2 TATDN2 TBC1D4 TBR1 TCEAL7 TCF12 TCF4 TET2 TFAP2C THBS1 TIA1 TIAL1 TLE5 TM7SF2 TMEM132A TMEM167B TMEM39A TMSB4X TMX2-CTNND1 TNR TP53BP1 TP53INP1 TPD52L2 TPT1 TRIM23
TRIO TRRAP TSC22D1 TSPAN9 TSPYL4 TTC17 TTC28 TTYH3 TUBB2A TUG1 TULP4 TXNRD1 UBALD1 UBAP2 UBE2I UBE2Q1 UBE3C UBR4 UNC50 URB1 USP14 USP24 VAMP3 VANGL2 VARS1
VIM VPS29 VPS35 VPS8 VRK3 WASF1 WBP2 WDFY3 WDR6 WDTC1 WIPF3 WRNIP1 YLPM1 YPEL3 ZBED4 ZBTB21 ZBTB33 ZBTB41 ZC3H6 ZCCHC14 ZDHHC8 ZFHX4 ZMIZ1 ZNF133 ZNF138
ZNF141 ZNF160 ZNF22 ZNF253 ZNF286A ZNF287 ZNF30 ZNF346 ZNF354A ZNF362 ZNF385B ZNF43 ZNF431 ZNF445 ZNF454 ZNF486 ZNF501 ZNF521 ZNF532 ZNF554 ZNF585B ZNF599 ZNF606 ZNF624 ZNF626
ZNF681 ZNF684 ZNF708 ZNF721 ZNF736 ZNF737 ZNF738 ZNF746 ZNF791 ZNF875 ZNF92 ZNRF2 ZSCAN12 ZSCAN2 ZSCAN20

Targets supported by HITS-CLIP, PAR-CLIP (147):
AAR2, ABHD2, ADO, AGO2, ANKRD52, APLP2, APP, ARID5B, ARK2N, ARRDC3, ASH1L, AUTS2, BAZ2A, BTBD7, BTG1, CABIN1, CAND1, CCDC82, CCNA2, CDC50A, CELF1, CERS2, CHIC1, CHTF8, CKAP5,
CLSTN1, CLTC, CNN3, CNOT1, CNOT6, COBL, CREBRF, CRY1, DCUN1D2, DICER1, DIP2B, DYNC1LI1, E2F6, EPC1, EPRS1, ERC1, ETF1, ETV5, EXTL3, FAM217B, FASTKD5, FAT4, FEM1C, FLNB, FOXK1,
H2BC8, HCFC1, HIF1A, HIPK3, HSP90AB1, KAT6A, KIF1C, LAPTM4A, LONRF1, LRCH3, LRRC8D, MANEAL, MAP1B, MARCHF6, MBNL1, MED13L, MEN1, MPRIP, MRPL3, MT-ND1, MT-ND4, MT-ND5, MTMR3, MYH10, MYO9A,
NETO2, NPTN, NUP160, PCDH7, PDIA6, PEA15, PEDS1, PEG10, PIP4K2B, PODXL, POGZ, POLR1F, PPP1CC, PPP1R12A, PRMT2, PRPF8, PSMB6, PSME4, PTBP3, PTEN, PUM2, QKI, RAB2A, RAI1, RBM12,
RBM15B, RBMS1, RNF139, RPS14, SCAF4, SCD, SEC16A, SETD2, SETD5, SF3B3, SH3PXD2A, SLAIN2, SLC35F5, SLC7A1, SMARCC1, SMG1, SND1, SPARC, SPAST, SPRED1, SREBF2, STT3B, TBC1D13, TNKS, TNPO1,
TNRC6B, TRIM28, TUBA1B, TUBB, UBA1, UHMK1, USP9X, WASL, XPR1, YWHAB, YWHAG, ZBTB34, ZFAND5, ZFP2, ZNF107, ZNF426, ZNF462, ZNF609, ZNF669, ZNF680, ZNF724, ZWINT

Targets supported by PAR-CLIP (1089):
MTMR10, RBM17, JPH1, HOXA7, MRPL48, JPT2, POLR1C, VTI1B, GATA6, RAD18, CCAR2, USP2, TFPI2, FOXJ3, UNC5B, SAMD4B, DROSHA, CUL4B, FBRS, NPAT, ZBTB37, EFCAB14, LTBR, FST, GSE1,
PBX1, CPO, IRS2, SFXN1, KIAA0825, FNDC3B, PCNX2, ANKRD17, SETD1A, TNRC6A, TAF15, OBSL1, CLMP, SLK, ANO6, SLC31A1, SPATS2, GPBP1, PROSER3, ENTPD4, RPLP0, ZBTB3, PAN2, NSMCE3, MTA2,
SGK1, DRG1, TRIM71, PAK5, SANBR, PWWP2A, KIF5B, IDH1, PIGS, PATZ1, HMGA1, NEK9, BCL7A, DHX33, NAPG, CNTF, UBIAD1, MOCOS, GNL3L, ID3, GYG2, TFDP2, PRXL2C, ZBED3, PTGR3,
ATRX, RICTOR, ARHGAP29, MAP1S, OPA1, FAM168A, PGAP2, KRT18, ABCF2, SLC4A2, TET3, PLA2G12A, CLNS1A, MATCAP2, DPP8, SAFB2, FHIP1A, DBN1, ZNF24, LIN28A, MKRN2, METTL9, ZNF207, ARL6IP1, CCNE2,
FARS2, CIP2A, TPM3, BYSL, ACVR1B, CITED2, NQO2, SUDS3, NUDT21, CPNE1, YDJC, GLT8D1, FUT8, METTL16, SLC12A7, AHR, MFAP3, PHC3, CREB3L2, BLM, CDK2AP1, TNC, MLLT10, MKLN1, SLC35F6,
ZNF805, MRPL52, TEX261, BAZ1A, ARHGEF16, BTBD9, PURB, NF1, PTBP1, GPC5, MYBBP1A, STT3A, TBC1D9, PPP6C, BCAT1, EIF3E, NHLRC2, RPLP1, TMEM116, CTSC, DTL, GORASP2, SMOX, NEURL1, SC5D,
CUL3, HNRNPLL, PRRC2C, SH3RF1, PITX1, LOC112694756, IGFBP4, CUL1, KLHL11, LONRF3, NIPBL, IPO13, ATXN2L, PCBP1, UBE2D2, ELOB, AFF4, PPP2R3A, CCDC85C, SIDT2, ARID2, SLC39A1, TRAF4, PLOD2, CAPRIN1,
PALM2, TOMM20, MTDH, CAST, GANAB, STK38L, HCN4, RAB11A, OLFM1, CCDC86, NR1H3, APEX1, VPS33A, UBE2Q2, AJUBA, AMIGO1, CLN3, DPM2, GON4L, ADGRG1, KPNA4, ARL5B, AKAP11, ATL2, KLHL42,
TAF3, THUMPD3, CNOT8, RPL30, CNOT9, LRRC8B, RIF1, DFFA, PIM3, MT-CYB, NDUFV2, ZFP91, ZBED6, SYTL5, IGF2BP2, MEF2A, NUDCD1, DPP9, B4GALT5, BOD1L1, PPP2R1A, AL590132.1, CCNY, COMMD2, USP21,
PRKAG1, TMEM64, REEP5, CORO1C, OTULIN, PPP2CA, MECP2, JOSD1, ZC3HAV1L, COPS7B, MORC2, KIAA0319L, PSMB3, PIM2, NAXE, GRB2, LRRC41, CAP1, JMY, MYO19, DNAJA2, NR6A1, FEM1B, ING3, C18orf54,
DERL1, RTL8C, EXPH5, XAB2, CAP2, ZNF559, NTN1, TSLIG3B, CREBZF, SESN3, PSMD11, FBXW5, CHP1, ACSL3, NCEH1, HNRNPL, ATP1B1, PKMYT1, EIF4A3, SLC6A9, SLC13A4, SOCS2, MDGA2, MIER1, ABRAXAS2,
PRR14L, POLDIP2, COL1A1, DNAJC2, CAV1, PABPC1, REEP4, POR, ATG4A, UBAP2L, MED6, FAM234A, RRAGC, DUSP2, PGLS, CPNE3, PAQR3, ERP29, APELA, RAB20, CALU, MYH9, SLC35B2, THUMPD1, CAPNS1,
PTGFRN, TOMM6, TAB2, SRI, ZFAND6, NR4A1, ZFR, DGKK, EXO1, FAT1, RRAGD, MAX, CAPZA1, FBXO45, STK25, EMD, KYNU, KAT2A, E2F8, TLK1, HSPB7, TMEM208, SRRM1, MLEC, TGFBR2,
BMP2, WNK1, KIAA1671, ELAVL1, CAPN7, SF3B1, WSCD1, ENSG00000251357, ZER1, TRIM39, SEPHS1, PLA2G15, PTK6, BACH1, NFYC, GRAMD1B, BMI1, PTPRS, PLK2, SON, PPHLN1, PISD, DUSP10, ZNF142, RAD21,
ROR1, ILF3, MDM2, C1QTNF6, KPNB1, POLG, RAB23, ZBTB47, HSPA5, USP34, IARS1, PSMD7, TPRA1, TOR2A, SMG8, ESPL1, ZNF704, TRIM3, RXRA, RC3H2, DDX24, RFT1, CNN2, ORMDL1, ABCA2,
ZNF416, PLIN3, NIBAN1, ZNF714, HSPA13, PTGER2, ALG8, APPL1, GSK3A, RARA, HLA-A, CCT3, LEPR, GADD45A, AP2M1, ARID1A, EEF1A2, SMC1A, JMJD1C, TADA1, ZNF430, MAP3K8, CFL2, LMO4, SHB,
FLNA, ZNF254, DAZAP1, MRPL28, CMC2, SIN3A, PRRG1, EFNB1, MSN, TMTC3, IL17RC, TSC22D3, PPP4R1, KIF3B, GAS1, NSUN4, CHRM5, BLOC1S2, STIP1, MACROD1, ZYX, DCTN1, MAFF, SKIL, B4GALT1,
TFB2M, DCLRE1A, ANXA1, ATR, DNAJB4, ZNF143, PICALM, AP3M1, LRRN1, EXTL2, ZFP36L1, SMAP2, CA12, SLC19A2, NUFIP2, TFAP4, RBM23, PARP1, PDE4D, RPTOR, FOXN2, RPRD2, PLAGL1, EMP3, MYC,
PLAGL2, BIRC3, NR3C1, SP2, AREL1, USP13, LARP4, GSTP1, ARMC1, PPP1R8, SLC12A2, IGFBP2, HEATR6, YY1AP1, KMT2B, RBM4, ANKRD13B, ZNF480, GEMIN4, CRIM1, DMXL1, MMS22L, HIBCH, HSPA9, ZNF414,
COPZ1, FUBP1, TOR1AIP1, MT-CO2, UBN1, USP45, LRP3, CD55, HM13, GRPEL2, HEATR1, NFE2L2, ZNF100, EFEMP1, SYDE1, KDM5B, ATP2B1, TFAP2A, CTNNA1, HCCS, PROSER1, SMUG1, TKT, SERTAD2, RDH11,
CLDN12, CGGBP1, MIDN, FIGN, RSF1, CFAP97, HIPK1, ATG9A, SFT2D2, KIF1A, CIZ1, ERBB3, PIGQ, ZSCAN30, CTC1, POLR2C, FRS2, UTP4, SCRIB, GXYLT1, TRIB3, SOD2, PSMD3, ZBTB1, IFT140,
VEZT, FZD5, EPHA2, SPART, FERMT2, GIGYF1, TMEM33, FOS, SSRP1, SUPT16H, CLUH, AFF1, CILK1, LBR, MAP3K9, DNAJB5, MYL9, RNLS, PARP6, PTPN23, HSP90AA1, VPS28, SESN1, FOXP2, MDN1,
SLC6A8, SLC27A4, OAT, RASIP1, ZFAND4, PRMT2IP, SLC25A15, TXNDC12, CCDC88C, NUP153, ZBTB38, DYRK2, BAG2, TTC9C, CTXN1, MIB1, RANBP2, LOC128125822, RAP1GAP2, PLA2G4A, NUCLEOLIN, ATXN7L2, YTHDF3, SLC3A2, SLC25A28,
USPL1, TEX264, PRR3, ELK4, HSP90B1, TMEM248, LCOR, SLC36A1, SACS, C19orf25, ZBTB18, PPP1R12B, FDFT1, PANK4, YOD1, SLC38A2, PRKAB1, ARPC5, EDIL3, DOCK6, SKA3, SPTBN1, KIRREL1, PDIA4, CCT4,
DHX29, TUSC2, TMEM259, CPS1, IKBIP, NEK8, STX16, ZNF518B, CDKN2A, ZNF99, NRIP1, TAOK1, CLDN15, LATS2, CHAMP1, KIAA0513, CHUK, LTN1, ACTB, DTX2, ABL2, ZNF677, PPAT, CDC40, PEX19,
LARP1, TMEM50A, NRAS, ZNF175, AFG2B, ELK1, MTX3, FANCC, TLE3, PALM2AKAP2, CUL5, ACTR3, SLC2A3, MAD2L1BP, H2BC9, IRS1, ZHX1, DGCR2, COLGALT1, ZNF503, H2AX, AMOTL2, VAT1, OXA1L, NUSAP1,
RBPJ, TENT5A, EXOC6B, PTPRK, PSMD14, WDR26, ZMYM3, PPP1R21, GMPPB, ZBTB2, VAPB, CBL, CTNNB1, NDUFC2, RESF1, ZBTB24, GSPT1, ITPRID2, KLHL23, PTPN1, PRDM11, PRIM2, CBX1, STC2, ATP5F1B,
NHS, ZBED1, MED14, TCERG1, LASP1, UBN2, PPM1G, ADNP, MAT2A, CCR5, METTL4, TRMT10C, BTBD3, HAPSTR1, TGFBR1, CYB561D1, RPL35, CDK4, CPEB4, RPS6KC1, NADK2, TACC2, DDHD2, ZDHHC7, NDC1,
JARID2, UBE2Z, MYDGF, RBM22, EIF2A, NOC3L, TADA2B, BPTF, PDZD8, RPS4X, BUD31, MTRNR2L1, PPP3R1, FASTKD3, LGR4, WASF2, CLU, SP4, ANKRD46, P4HB, PHF10, SLC25A25, ATP5MC2, SEC61A1, POLD1,
NOC2L, ENSG00000286268, PREP, PIP4K2C, USO1, ACACA, TXLNA, NUDT11, CMTR1, MT-ATP6, MUL1, PLEKHO2, PODXL2, RTF2, BCLAF1, PALS1, AIFM2, GTF3C2, EFNB2, SURF4, CLCN6, MAP3K2, IRF1, NPEPPS, LRRC57,
KLF5, SOCS5, FERMT1, GPATCH8, CCND1, ATG101, SF1, HSPA1A, GBF1, VMA21, RPS11, KDM6A, CDCA2, BRD4, C19orf47, PAXX, ZBTB39, RAB14, ELOVL5, PPP2CB, ZNFX1, CDC14A, RBM39, TMX1, CLK2,
AKIRIN1, ASF1A, CDK6, FBXO28, GOT1, ERLIN1, UBXN2B, WIZ, KLF10, NIBAN2, TMED10, BUB3, ZBTB43, SEC31A, NPDC1, KCTD20, SIM2, ZNF148, TRAPPC1, TAF5L, SASS6, CDV3, CRK, BICRA, NUCKS1,
TXN2, ITPRIP, PPP2R1B, FANCD2, FADD, GREB1L, TBC1D2B, DUS2, GPAM, GTF3C5, ZNF106, IRF2BP2, NFIC, XPO1, NOL4L, HEXB, SIRAL1, DNAJC27, WRN, BCAT2, SLC25A44, KAT7, SYS1, SRSF11, UBTF,
MPV17L2, LRRC58, PDE3A, CENPT, EXT1, GPC4, PLEKHB2, LPIN1, MYLIP, ARHGAP5, PTPRN2, MBD3, MED12, KLHL28, UBE2W, KLHDC8B, CD151, FIBCD1, AKAP10, UBXN7, MAZ, SOS1, MCM3, SLC43A2, MOCS3,
ELOVL1, EIF3D, YY1, C9orf78, SSH2, DDX17, PSMA7, CELSR2, H2BC10, PPP5C, CNOT4, TMED4, EWSR1, RACK1, STAU1, ENSG00000173867, YTHDF1, POLRMT, NUP58, ZBTB4, C1orf115, AQP3, VCL, H2AC6, CELSR1,
MKRN3, LSM14A, PI4KB, NADK, TRAPPC2L, LIMK1, CHST15, FN3KRP, ENTPD7, PLK1, TMEM115, ZCCHC8, SVIP, TNRC18, WDR48, FADS3, DNMBP, DLG3, L1CAM, RNF19A, MBD6, DHX36, RMND5A, CACNB2, ERF,
KIF26B, TRIM37, ABL1, FSCN1, MED1, GOLGA4, PCNX1, EMSY, AP1G1, MTA3, PLCXD2, DNAJC30, TUBG1, AMPD2, PDCD6, G2E3, DNAAF5, MEGF9, SF3B4, KCTD21, SMARCD1, ZNF664, IPO7, NUP188, ARID4B,
MRPS7, FRYL, AP5M1, KIF20A, CNBP, CRNKL1, FN1, CBR1, THYN1, TOGARAM1, NECTIN1, TMEM214, MRPL19, PCSK9, RMP24, MEGF10, MET, DCAF15, KMT2D, FOXK2, ECHDC1, AMMECR1L, DDIAS, SUV39H1, CALD1,
ZDHHC13, RAB35, SREBF1, SLC30A7, PTPRF, NNT, TARS1, SUPT5H, DDX54, PYGO2, MBTD1, MASTL, FZD6, NRBP1, CAVIN3, VPS72, ABHD17B, ALG3, ZSWIM1, CACNA1H, ACBD3, SNX11, KLF9, PSMA3, SNX12,
RTKN, ATAD5, MIS12, PIEZO1, BLTP3A, PRAME, TRAP1, WDR12, AMBRA1, MTAP, RCC1, KARS1, TBC1D10B, TRIB1, RND3, ARHGAP26, PIGT, TMEM185B, FBXO46, KLF3, TEAD1, RPS23, BET1L, GNPAT, MAP7D1,
SERBP1, PRSS21, MOGS, RCE1, PPP1R37, ALG2, NMT1, HIPK4, CIRBP, ANXA2, CARD8, ZKSCAN8, ARF1, PIP4K2A, PAQR4, LRP6, FBXW11, ARID3A, KCTD17, AEBP2, KLF7, HNRNPA3, TCF20, CST3, FBLL1,
TM7SF3, ZNF707, ZNF484, TRPA1, NDUFB9, CCT5, MID1, NECAB3, PHF20L1, NUP98, SEC23IP, CDKN1A, DEDD, ANKRD40, TPGS2, SCO1, TCF7L2, KIF11, PDLIM1, MIDEAS, CR1, ARPP19, NGDN, FASTKD2, CENPF,
SAMD4A, NFATC3, DCAF7, PTAR1, RNF135, AKR1A1, TRIM47, SPOCK3, SLC7A5, CSE1L, STARD7, LETMD1, ANKRD10, ALDH3B1, TSSK2, TGOLN2, YWHAE, PSMB1, PLP2, PBXIP1, PURA, ATP6V0E2, NDST1, ZNF121, LMF2,
LITAF, PTP4A2, CSTF1, CD164, TSPAN2, NECAP1, ZBTB44, MAN2C1, MFSD12, HSDL1, WDR33, MT-ND2, DTWD2, BTAF1

Targets supported by qCLASH (1):
- MT-ND3 (mitochondrially encoded NADH dehydrogenase 3)
